Organism: Homo sapiens
Source: DIANA-TarBase v9

Targets supported by HITS-CLIP (428):
AARS1, ABAT, ABCC10, ABI2, ACTB, ADAM10, ADCY1, ADGRA3, ADGRL2, ADGRL3, AFTPH, AGAP1, AGO2, AGO3, AKAP5, AKAP6, ANK2, ANKRD12, ANKRD29, ANKRD36, ANKRD44, ANO10, AP2B1, APEX1, AQR,
ARF3, ARFGEF1, ARFGEF2, ARFIP1, ARHGAP23, ARHGAP44, ARHGEF9, ARIH1, ARMCX3, ARPP19, ARPP21, ARRDC3, ASXL1, ATP6AP2, ATRNL1, BACH2, BIVM, BIVM-ERCC5, BLOC1S5, BLTP3B, BMPR2, BPTF, BRD4, BRPF3, BSDC1,
BTBD7, C5orf15, CABYR, CACHD1, CACNB4, CALCRL, CAMK2B, CAMSAP2, CAND1, CASD1, CBLN4, CCAR1, CCAR2, CCDC32, CCDC85A, CCT2, CCT3, CCT4, CCT7, CD24, CD2BP2, CDC27, CELSR2, CEPT1, CFL2,
CHD1, CHD9, CHPT1, CHST1, CISD1, CLASP2, CLPX, CLSTN2, CLTC, CMSS1, CNKSR2, CNTNAP5, COX7C, CRYBG3, CSRNP3, CTNNA3, CYLD, CYP2R1, CYRIA, DCC, DDB1, DDHD2, DDX17, DDX5, DDX50,
DDX6, DERL2, DGCR8, DIP2B, DMXL1, DNM1L, DOCK3, DPP6, DRD1, DST, DTNA, DTX3, DYNC1LI2, DYSF, EAPP, EDRF1, EFR3A, EIF3L, EIF4EBP2, ELFN1, ENAH, ENC1, ENSG00000173366, ENSG00000241489, ENSG00000250349,
ENSG00000258790, ENSG00000272772, ENSG00000272822, ENSG00000285791, ENSG00000290180, EPB41L3, EPHB2, ERMN, ETNK1, EXOC8, FAF2, FAM120A, FAM13C, FAM168B, FAT3, FBL, FBN2, FBN3, FBXL20, FBXO11, FEM1C, FHL1, FN1, FRAS1, GABARAPL2,
GABRG2, GALNT17, GFRA2, GGT7, GHITM, GNAQ, GOLM2, GOSR1, GPD1, GPHRB, GPM6A, GPR155, GPR160, GPR34, GTF2H5, GTF3C4, GTPBP4, HACD2, HAPSTR1, HEPACAM, HERPUD1, HERPUD2, HGSNAT, HIF1A, HIPK3,
HIVEP1, HMGCLL1, HMGN4, HNRNPK, HSPA12A, HSPA1A, HSPA1B, HSPA8, HSPD1, HSPH1, HTT, HUWE1, IDH1, IDS, IK, IL6ST, IQCJ-SCHIP1, ITGA4, ITGA6, JADE1, KAT6A, KBTBD2, KCNH8, KCNJ3, KIAA1217,
KIF26B, KIF3A, KIF3B, KLF6, KLHDC10, KLHL24, KMT5B, KPNA4, KRR1, KTN1, LAMA2, LDLRAD4, LMO4, LPCAT4, LRRC59, LSM14B, MAN1A2, MAP1B, MAP4K3, MAP4K5, MED13, MEF2A, METAP2, METTL4, MGAT3,
MICOS10, MOSPD1, MPRIP, MRPL15, MRPL48, MSANTD3-TMEFF1, MTA3, MTPN, MTURN, MYCBP2, MYH9, MYO5A, MYO5B, MYSM1, NAA35, NALF1, NCOA7, NDUFV1, NECTIN3, NEMF, NEO1, NIPA1, NIPAL3, NKRF, NME6,
NOTCH3, NPNT, NR2C2, NR2E1, NR3C1, NSMCE1, NSUN4, NUB1, NUP153, NUP58, NUP88, NXPE3, OPCML, PAN3, PAXBP1, PCDH7, PCDH9, PCDHAC2, PCNX1, PDE12, PDF, PDIA6, PDK1, PDK3, PDLIM3,
PEX5L, PHC3, PHF3, PHYH, PIGK, PIK3CA, PIK3CB, PITPNA, PLBD2, PLEKHA3, PLP1, PLPPR4, PMEPA1, POMK, PPP1CC, PPP1R12A, PPP1R9A, PPP2CA, PPT1, PRDM8, PRKAG2, PRR14L, PSMA6, PSMB7, PSMD2,
PTPRM, PTPRO, PTPRZ1, PUM2, PURA, PWWP2A, R3HDM1, RAB30, RAB4A, RAB5A, RABGAP1L, RASGRF2, RBIS, RBMS1, RELA, REPS2, REV3L, RHOT1, RING1, RIOK3, RNF4, RPL28, RPRD1A, RUNX1T1, SCD,
SCHIP1, SCOC, SCYL2, SDCCAG8, SDHB, SEC31A, SECISBP2, SEL1L, SENP7, SERPINB7, SETD2, SFT2D2, SGTB, SHC1, SHOC2, SKI, SKP1, SLC1A3, SLC26A2, SLC4A10, SLC9A6, SLITRK4, SLN, SMAD4, SMAP1,
SMARCAD1, SMOC1, SNRNP27, SNRNP48, SNRPB2, SNX4, SORL1, SPRED3, SRPK2, SRRM2, SRSF2, SRSF5, STRBP, STT3B, STYX, SUCO, SV2B, SYNGAP1, SYNRG, TAF15, TBC1D9B, TECPR2, THAP3, THRB, TLE4,
TLK2, TLN1, TMEFF1, TMEM165, TMEM35A, TMEM87A, TNRC6B, TP53BP1, TRA2B, TRAF4, TRAPPC10, TRAPPC12, TRIM33, TSPAN7, TUBA1A, TWF2, UBE2R2, UBE2W, UBQLN1, UBR1, UBR4, UGCG, UMPS, UNC80, USP16,
USP24, USP34, USP37, USP46, USP54, VAMP7, VPS13C, VTI1A, VXN, WASF1, WDR17, XBP1, XPO4, YEATS2, YIPF5, YTHDF2, YWHAG, ZBED1, ZBTB18, ZCCHC14, ZCCHC8, ZFHX4, ZFYVE9, ZHX1-C8orf76, ZMYND11,
ZNF704, ZYG11B, ZZZ3

microRNA: hsa-miR-1179
